Disease: Dysplastic Nevus
Organism: Homo sapiens
Source: DisGeNET, all sources
Class: Neoplastic Process
UMLS: C0205748

Score 0.1 to 0.3 (2):
- CDK4 (cyclin dependent kinase 4)
- CDKN2A (cyclin dependent kinase inhibitor 2A)

Score below 0.1, mostly text-mined (102):
- BRAF (B-Raf proto-oncogene, serine/threonine kinase)
- NRAS (NRAS proto-oncogene, GTPase)
- H3P10 (H3 histone pseudogene 10)
- CCND1 (cyclin D1)
- MC1R (melanocortin 1 receptor)
- TP53 (tumor protein p53)
- CDK6 (cyclin dependent kinase 6)
- CTSD (cathepsin D)
- CXCL1 (C-X-C motif chemokine ligand 1)
- GSTT1 (glutathione S-transferase theta 1)
- CD82 (CD82 molecule)
- STAT3 (signal transducer and activator of transcription 3)
- XRCC1 (X-ray repair cross complementing 1)
- MIR211 (microRNA 211)
- APOE (apolipoprotein E)
- AQP1 (aquaporin 1 (Colton blood group))
- AR (androgen receptor)
- ARNT (aryl hydrocarbon receptor nuclear translocator)
- BCL2 (BCL2 apoptosis regulator)
- BRCA1 (BRCA1 DNA repair associated)
- CCND3 (cyclin D3)
- CD1C (CD1c molecule)
- CMM (cutaneous malignant melanoma/dysplastic nevus)
- COL9A1 (collagen type IX alpha 1 chain)
- COL9A2 (collagen type IX alpha 2 chain)
- COL9A3 (collagen type IX alpha 3 chain)
- COMP (cartilage oligomeric matrix protein)
- CSF2 (colony stimulating factor 2)
- DRG2 (developmentally regulated GTP binding protein 2)
- DUSP3 (dual specificity phosphatase 3)
- EDNRB (endothelin receptor type B)
- EGFR (epidermal growth factor receptor)
- EIF4E (eukaryotic translation initiation factor 4E)
- EPHB2 (EPH receptor B2)
- ETS1 (ETS proto-oncogene 1, transcription factor)
- GHRH (growth hormone releasing hormone)
- GSTM1 (glutathione S-transferase mu 1)
- HCL2
- HLA-B (major histocompatibility complex, class I, B)
- HNRNPK (heterogeneous nuclear ribonucleoprotein K)
- IGFBP7 (insulin like growth factor binding protein 7)
- IL1B (interleukin 1 beta)
- IL13 (interleukin 13)
- IL18 (interleukin 18)
- LAMC2 (laminin subunit gamma 2)
- LGALS1 (galectin 1)
- LGALS3 (galectin 3)
- MDM2 (MDM2 proto-oncogene)
- MIF (macrophage migration inhibitory factor)
- MLH1 (mutL homolog 1)
- MMP1 (matrix metallopeptidase 1)
- MMP2 (matrix metallopeptidase 2)
- MMP13 (matrix metallopeptidase 13)
- MRC1 (mannose receptor C-type 1)
- MSH2 (mutS homolog 2)
- NME1 (NME/NM23 nucleoside diphosphate kinase 1)
- OSM (oncostatin M)
- CLDN11 (claudin 11)
- PAM (peptidylglycine alpha-amidating monooxygenase)
- PIN1 (peptidylprolyl cis/trans isomerase, NIMA-interacting 1)
- MAPK1 (mitogen-activated protein kinase 1)
- RHCE (Rh blood group CcEe antigens)
- S100A7 (S100 calcium binding protein A7)
- S100A8 (S100 calcium binding protein A8)
- SCN8A (sodium voltage-gated channel alpha subunit 8)
- PMEL (premelanosome protein)
- SMARCB1 (SWI/SNF related BAF chromatin remodeling complex subunit B1)
- FSCN1 (fascin actin-bundling protein 1)
- SOX4 (SRY-box transcription factor 4)
- SSX2 (SSX family member 2)
- TERF2 (telomeric repeat binding factor 2)
- TERT (telomerase reverse transcriptase)
- TGFA (transforming growth factor alpha)
- TCHH (trichohyalin)
- TNF (tumor necrosis factor)
- TRH (thyrotropin releasing hormone)
- RECQL4 (RecQ like helicase 4)
- KAT5 (lysine acetyltransferase 5)
- U2AF2 (U2 small nuclear RNA auxiliary factor 2)
- PRAME (PRAME nuclear receptor transcriptional regulator)
- AMACR (alpha-methylacyl-CoA racemase)
- CADM1 (cell adhesion molecule 1)
- BRMS1 (BRMS1 transcriptional repressor and anoikis regulator)
- LRIT1 (leucine rich repeat, Ig-like and transmembrane domains 1)
- BBC3 (BCL2 binding component 3)
- GNMT (glycine N-methyltransferase)
- IL22 (interleukin 22)
- ING4 (inhibitor of growth family member 4)
- RTEL1 (regulator of telomere elongation helicase 1)
- ING3 (inhibitor of growth family member 3)
- FBXW7 (F-box and WD repeat domain containing 7)
- SHCBP1 (SHC binding and spindle associated 1)
- SESN2 (sestrin 2)
- RNASE7 (ribonuclease A family member 7)
- TNS4 (tensin 4)
- KRT25 (keratin 25)
- MIA3 (MIA SH3 domain ER export factor 3)
- MIRLET7B (microRNA let-7b)
- MIR106B (microRNA 106b)
- MIR144 (microRNA 144)
- MIR21 (microRNA 21)
- SSX2B (SSX family member 2B)
